Halitosis
Homo sapiens, Rat Genome Database disease ontology annotations

An offensive, foul breath odor resulting from a variety of causes such as poor oral hygiene, dental or oral infections, or the ingestion of certain foods.

Identifier: DOID:9000977
Synonyms: Halitoses
Parent terms: is a Digestive Signs and Symptoms
Child terms with annotated genes: Extraoral Halitosis due to Methanethiol Oxidase Deficiency (1)
Evidence codes: EXP inferred from experiment; IAGP association of genotype and phenotype

Genes annotated directly (4):
- CDK13 (cyclin dependent kinase 13): IAGP from ClinVar PMID:25741868
- SELENBP1 (selenium binding protein 1): EXP from CTD PMID:29255262
- SPINK1 (serine peptidase inhibitor Kazal type 1): IAGP from ClinVar PMID:10691414
- SYT1 (synaptotagmin 1): IAGP from ClinVar PMID:25741868
